Organism: Xenopus laevis
Source: Alliance of Genome Resources disease annotations
Evidence codes: IEA electronic annotation

Associated genes (1):
- ercc4.L (excision repair cross-complementation group 4 L homeolog): implicated via orthology, IEA based on ERCC4 (Hsa)

Disease: Fanconi anemia complementation group Q
A Fanconi anemia that has material basis in compound heterozygous mutation in the ERCC4 gene on chromosome 16p13.
Identifier: DOID:0111093
Synonyms: FANCQ
Parent terms: is a autosomal recessive disease; is a Fanconi anemia
